Organism: Homo sapiens
Source: ChEA3 tissue library, other lower GI
Content: genes co-expressed with the factor in samples of this tissue

Co-expressed genes (300):
SOX21, SOX2, OR5P2, LHX8, PAICSP4, TEX47, ZNF804B, GRHL3, PPP1R3A, RP11-424I3.1, PAX9, TMPRSS11A, AP000857.2, OR5E1P, OR5P3, CAPNS2, MTND4LP9, ANKRD20A10P, OR5P4P, DPPA2P1, RPL18AP14, DUTP3, TBX5, IL1RAPL2, TXNP5,
HNRNPCP6, FBN2, TEX15, USP9YP28, CTB-56J15.1, IBSP, AGKP1, FAT4, RP11-292B8.2, RP11-656G20.1, GPR87, RBM17P3, RPS3AP42, LDHAL6DP, RP11-119H12.4, YWHAQP9, TP63, NKX6-1, VN1R76P, OFD1P4Y, MTND6P32, RANP2, TATDN2P3, DRD1, ST13P16,
CAPNS1P1, FBN1, ZNF804A, FAT3, GPR139, IL1RAPL1, DNAJA1P4, RP11-556O9.3, RBM17P2, PSMA6P1, COL21A1, GABRA1, NFU1P2, PTPRZ1, OR52E7P, PCDH18, SLITRK6, BNC2, NDUFB4P2, HNRNPA1P72, SDAD1P4, RP11-479F13.1, HINT2P1, CFL1P7, RP11-777B9.1,
RAD51AP2, CDY4P, KRT4, RP11-232D9.4, RP11-777B9.5, OXGR1, FOXG1, PDE5A, FRMPD4, OVCH2, CH17-164J11.1, NWD2, RP1-62D2.4, AC002127.2, RP6-60B16.1, OR5P1P, SPHKAP, ANOS1, DSEL, RP11-119H12.3, TBX18, ZNF285CP, ZNF385D, RPL12P24, RP11-169K19.1,
SERPINE4P, PKP1, SGO1P1, RP11-762B21.5, RP11-160H12.3, RARB, CTC-830E23.1, EIF4A1P12, HS3ST5, KIAA0408, AMELX, RP11-167P22.4, BMP15, GOT2P1, GLYATL1P2, FOXP2, RP5-1173P7.1, METTL21C, RP11-443F16.1, R3HDM2P1, RP11-111A24.2, GFRA1, CTD-2530H12.5, AC005307.3, OR2L2,
SNX2P2, LUZP2, RP11-269G24.8, MEIS2, ARPP21, RP11-576C2.1, RP1-106C24.1, RP11-638L3.2, RP11-311B14.1, RPL17P19, SEPTIN14P12, LRRTM3, IRS4, C1QBPP2, SH3GL3, AC098592.7, HS6ST2, RP11-191A15.2, NUDT19P4, CTD-2146O16.1, IRX2, GAPDHP55, RP11-209D20.2, RP11-328J14.2, NEUROD4,
LSM1P1, ST6GALNAC4P1, SACS, ACTR6P1, HMGB1P28, NEK4P1, RP11-187C18.3, AC019070.1, RP11-673D15.8, CTD-2339M3.1, NTF4, RP11-5N19.3, RP11-87N24.1, COX6CP10, SEMA3C, RPA2P1, EFL1P1, MEOX2, CENPUP2, MTCYBP32, ELF5, NPM1P8, FOXE1, MAPK10, GABRB1,
SCEL, MDGA2, RTL9, PSMA6P4, ALK, PCDHGB7, TMEFF2, PLAG1, RP5-878I13.2, RP11-526I8.2, RBMS3, RPE65, MTND1P6, RP11-17G11.1, VAT1L, SLC66A2P1, AC133141.1, PBX1, OLFML2A, TUSC3, RP11-589M4.4, ZMAT4, NDUFB11P1, FSTL1, SRY,
KCNT2, RP11-342L8.2, RP11-618N24.1, CNTNAP4, RAB9B, HADHAP1, FAM47A, RP11-986E7.2, H1-6, ZFHX4, MAGEE2, SHH, NTRK2, CDK6, ASPH, FBXL7, INA, KCND2, RP11-351O1.3, STK32B, CNMD, TNFRSF19, SEMA3A, CADM2, MKX,
GABRA5, C10orf90, TRPA1, RP11-211N8.6, CACHD1, AC004057.1, RP11-753G20.2, ANXA1, PTPRD, ITGA8, ITGA11, GRIK3, RBM17P1, KCTD9P5, CACYBPP1, HIGD1AP17, SNRPGP12, PRNP, RP11-261B23.2, SNRPGP1, STOX2, PSG4, KLF12, SCN7A, AC021876.4,
KCNH8, BAG2, ELSPBP1, PPM1AP1, THBS2, NRG1, RPS15AP3, SORCS3, NUDT4, SH3GL2, CDH26, LTBP2, NRK, RP11-459D20.1, RP11-395M19.1, MTND4P14, RP11-566K19.5, RP11-345E19.2, RP11-541M12.3, RP11-491H9.3, RP11-310H4.6, KLHL10, SYPL2, DMRT2, RP11-381E24.4,
MTRF1LP1, RP11-563H6.1, RPL23AP33, F2RL2, RECK, SLC5A7, VAX2, CALU, PFN2, MTCO1P51, HAUS1P3, RP5-850E9.3, KIF26B, IRX2-DT, ROBO1, EGFEM1P, PCDHGA11, ROR1, SCN8A, RP11-484D4.3, AHRR, ST6GALNAC3, BICC1, SULF1, CTC-303L1.1

Transcription factor: DMRTA2 (DMRT like family A2)
